Organism: Caenorhabditis elegans
Source: Gene Ontology annotations
Aspect: molecular function
Further genes annotated only to more specific terms: 545
Evidence codes: HDA high-throughput direct assay; IDA direct assay; ISS sequence or structural similarity

Genes annotated directly (5):
- ahr-1 (Aryl hydrocarbon receptor protein 1): enables, ISS
- ces-2 (Transcription factor ces-2): enables, IDA (has input ces-1) PMID:10518212
- dpy-20 (Protein dumpy-20): enables, HDA PMID:23791784
- grh-1 (GRHL1/CP2 C-terminal domain-containing protein;Grainyhead-like protein 1 homolog;Grh/CP2 DB domain-containing protein): enables, IDA PMID:36688410
- hsf-1 (Heat shock transcription factor hsf-1): enables, IDA PMID:26212459

GO term: sequence-specific double-stranded DNA binding
Binding to double-stranded DNA of a specific nucleotide composition, e.g. GC-rich DNA binding, or with a specific sequence motif or type of DNA, e.g. promotor binding or rDNA binding.
Identifier: GO:1990837
Synonyms: sequence-specific dsDNA binding
Parent terms: is a double-stranded DNA binding; is a sequence-specific DNA binding
Child terms with annotated genes: rDNA binding (1); transcription cis-regulatory region binding (540); DNA replication origin binding (8)
